copper chaperone activity
Gallus gallus, Gene Ontology annotations

Directly binding to and delivering copper ions to a target protein.

Identifier: GO:0016531
Synonyms: copper carrier activity
Parent terms: is a metallochaperone activity
Child terms with annotated genes: superoxide dismutase copper chaperone activity (3)
Aspect: molecular function
Evidence codes: IBA biological aspect of ancestor; IEA electronic annotation

Genes annotated directly (2):
- A0A8V0YNQ4: enables, IBA
- COX17 (COX17, cytochrome c oxidase copper chaperone): enables, IEA

Further genes annotated to more specific terms (3):
- ATP7A (ATPase, Cu++ transporting, alpha polypeptide)
- CCS (copper chaperone for superoxide dismutase)
- PARK7 (Parkinsonism associated deglycase)
